Organism: Mus musculus
Source: miEAA, GO Annotations indirect mature

microRNAs (33):
mmu-miR-425-5p mmu-miR-450b-3p mmu-miR-3470b mmu-miR-125a-3p mmu-miR-26b-5p mmu-miR-26a-5p mmu-miR-329-3p mmu-miR-208a-5p mmu-miR-149-5p mmu-miR-7b-5p mmu-miR-377-3p mmu-miR-743b-3p mmu-miR-1894-5p mmu-miR-190a-5p mmu-miR-362-3p mmu-miR-15a-5p mmu-miR-17-5p mmu-miR-509-5p mmu-miR-124-3p mmu-miR-743a-3p mmu-miR-223-3p mmu-miR-338-3p mmu-miR-145a-5p mmu-miR-5127 mmu-miR-1894-3p
mmu-miR-3473d mmu-miR-362-5p mmu-miR-324-3p mmu-miR-674-5p mmu-miR-34a-5p mmu-miR-532-3p mmu-miR-320-3p mmu-miR-150-5p

microRNA set: protein localization to Golgi apparatus (GO:0034067)
